Hdac3 (histone deacetylase 3) (part 2 of 4)
Mus musculus, TFLink, small- and large-scale evidence

Targets, continued:
Ebna1bp2, Ebp, Ebpl, Ecd, Ece1, Ece2, Ech1, Echdc1, Echdc2, Echdc3, Echs1, Eci1, Eci2, Ecm2, Ecpas, Ecrg4, Ect2, Ect2l, Eda, Eda2r, Edc3, Edc4, Eddm13, Edem1, Edem2,
Edem3, Edf1, Edil3, Edn1, Ednra, Ednrb, Edrf1, Eea1, Eed, Eef1a1, Eef1a2, Eef1akmt1, Eef1akmt2, Eef1akmt3, Eef1akmt4, Eef1b2, Eef1d, Eef1e1, Eef1g, Eef2, Eef2k, Eef2kmt, Eeig1, Eeig2, Eepd1,
Efcab10, Efcab11, Efcab12, Efcab14, Efcab6, Efcab9, Efcc1, Efemp2, Efhc1, Efhd2, Efl1, Efna1, Efna2, Efna3, Efna4, Efna5, Efnb1, Efnb2, Efnb3, Efs, Eftud2, Egf, Egfl7, Egflam, Egfr,
Egln1, Egln2, Egr1, Egr2, Egr3, Egr4, Ehbp1, Ehd1, Ehd3, Ehd4, Ehf, Ehmt1, Ehmt2, Ei24, Eid1, Eid2, Eid2b, Eif1, Eif1a, Eif1ad, Eif1ax, Eif1b, Eif2a, Eif2ak1, Eif2ak2,
Eif2ak4, Eif2b1, Eif2b2, Eif2b3, Eif2b4, Eif2b5, Eif2d, Eif2s1, Eif2s2, Eif2s3x, Eif2s3y, Eif3a, Eif3b, Eif3c, Eif3d, Eif3e, Eif3f, Eif3g, Eif3h, Eif3i, Eif3j1, Eif3k, Eif3m, Eif4a1, Eif4a2,
Eif4a3, Eif4b, Eif4e, Eif4e1b, Eif4e2, Eif4e3, Eif4ebp1, Eif4ebp2, Eif4enif1, Eif4g1, Eif4g2, Eif4g3, Eif4h, Eif5, Eif5a, Eif5a2, Eif5b, Eif6, Eipr1, Elac1, Elapor1, Elapor2, Elavl1, Elavl2, Elavl3,
Elavl4, Elf1, Elf2, Elf3, Elf4, Elf5, Elfn2, Elk1, Elk3, Elk4, Ell, Elmo1, Elmo2, Elmo3, Elmod2, Elmod3, Eln, Eloa, Elob, Elobl, Eloc, Elof1, Elovl1, Elovl2, Elovl4,
Elovl5, Elovl6, Elovl7, Elp1, Elp2, Elp3, Elp4, Elp5, Elp6, Emb, Emc1, Emc10, Emc2, Emc3, Emc4, Emc6, Emc7, Emc8, Emc9, Emcn, Emd, Eme1, Eme2, Emg1, Emid1,
Emilin1, Emilin2, Eml1, Eml2, Eml3, Eml4, Eml6, Emp1, Emp2, Emsy, Emx1, En1, En2, Enah, Enc1, Endog, Endov, Engase, Enkd1, Enkur, Eno1, Eno2, Eno3, Eno4, Enoph1,
Enpp2, Enpp4, Enpp5, Ensa, Enthd1, Entpd1, Entpd2, Entpd5, Entpd6, Entpd7, Entrep2, Entrep3, Eny2, Eogt, Eomes, Ep300, Ep400, Epas1, Epb41, Epb41l1, Epb41l2, Epb41l3, Epb41l4a, Epb41l4b, Epb41l5,
Epc1, Epc2, Epdr1, Epg5, Epha2, Epha3, Epha4, Epha5, Epha7, Ephb1, Ephb2, Ephb3, Ephb4, Ephb6, Ephx3, Ephx4, Epm2a, Epm2aip1, Epn1, Epn2, Epo, Eprs1, Eps15, Eps15l1, Eps8,
Erap1, Erbb2, Erbb3, Erbin, Erc1, Erc2, Ercc1, Ercc2, Ercc3, Ercc4, Ercc5, Ercc6l, Ercc6l2, Ercc8, Erg, Erg28, Ergic1, Ergic2, Ergic3, Erh, Eri1, Eri2, Erich1, Erich2, Erlec1,
Erlin1, Erlin2, Ermard, Ermardl1, Ermardl2, Ermp1, Ern1, Ero1a, Ero1b, Erp29, Erp44, Errfi1, Esam, Esco1, Esd, Esf1, Espl1, Esr1, Esrra, Esrrb, Ess2, Esyt1, Esyt2, Esyt3, Etaa1,
Etf1, Etfa, Etfb, Etfbkmt, Etfdh, Etfrf1, Etl4, Etnk1, Etnk2, Ets1, Ets2, Etv1, Etv3, Etv4, Etv5, Etv6, Eva1b, Eva1c, Evi2a, Evi2b, Evi5, Evi5l, Evl, Ewsr1, Exd1,
Exd2, Exo5, Exoc1, Exoc2, Exoc3, Exoc3l, Exoc4, Exoc5, Exoc6b, Exoc7, Exoc8, Exosc1, Exosc10, Exosc3, Exosc4, Exosc5, Exosc7, Exosc8, Exosc9, Ext1, Ext2, Extl2, Extl3, Eya1, Eya3,
Eya4, Ezh2, Ezr, F10, F2, F2r, F3, F8, F830016B08Rik, F8a, Fa2h, Faah, Faap100, Faap20, Fabp3, Fabp5, Fabp7, Fadd, Fads1, Fads2, Fads3, Fads6, Faf1, Faf2, Fah,
Fahd1, Fahd2a, Faim, Fam107a, Fam107b, Fam110a, Fam110b, Fam111a, Fam114a2, Fam117a, Fam117b, Fam120a, Fam120b, Fam120c, Fam124a, Fam124b, Fam131a, Fam131b, Fam133b, Fam135a, Fam135b, Fam13a, Fam13b, Fam13c, Fam149a,
Fam149b, Fam151b, Fam161a, Fam162a, Fam163b, Fam167a, Fam168a, Fam168b, Fam169a, Fam169b, Fam171a1, Fam171a2, Fam171b, Fam174a, Fam174b, Fam174c, Fam178b, Fam181a, Fam181b, Fam184a, Fam185a, Fam193a, Fam193b, Fam20a, Fam20b,
Fam20c, Fam216a, Fam219a, Fam219b, Fam220a, Fam221b, Fam222a, Fam222b, Fam227a, Fam227b, Fam229b, Fam234a, Fam234b, Fam241a, Fam241b, Fam32a, Fam3a, Fam3c, Fam43a, Fam43b, Fam50a, Fam53a, Fam53b, Fam53c, Fam72a,
Fam76a, Fam76b, Fam78a, Fam81a, Fam89b, Fam8a1, Fam90a1b, Fam98a, Fam98b, Fam98c, Fan1, Fancb, Fancc, Fancd2, Fancd2os, Fance, Fancf, Fancg, Fanci, Fancl, Fancm, Fank1, Fap, Far1, Farp1,
Farp2, Farsa, Farsb, Fas, Fasn, Fastk, Fastkd1, Fastkd2, Fastkd3, Fastkd5, Fat1, Fau, Faxc, Fbf1, Fbh1, Fbl, Fblim1, Fbll1, Fbln1, Fbn1, Fbn2, Fbp1, Fbp2, Fbrsl1, Fbxl12,
Fbxl13, Fbxl14, Fbxl15, Fbxl16, Fbxl17, Fbxl18, Fbxl19, Fbxl2, Fbxl20, Fbxl21, Fbxl3, Fbxl4, Fbxl5, Fbxl6, Fbxl8, Fbxl9, Fbxo10, Fbxo11, Fbxo15, Fbxo16, Fbxo17, Fbxo21, Fbxo22, Fbxo24, Fbxo25,
Fbxo27, Fbxo28, Fbxo3, Fbxo30, Fbxo31, Fbxo32, Fbxo33, Fbxo34, Fbxo36, Fbxo38, Fbxo40, Fbxo41, Fbxo42, Fbxo44, Fbxo45, Fbxo46, Fbxo47, Fbxo48, Fbxo5, Fbxo6, Fbxo7, Fbxo8, Fbxo9, Fbxw10, Fbxw11,
Fbxw17, Fbxw2, Fbxw24, Fbxw4, Fbxw5, Fbxw7, Fbxw8, Fbxw9, Fcer1g, Fcf1, Fcgr1, Fcgr2b, Fcgr3, Fcgr4, Fcgrt, Fcho1, Fcho2, Fchsd1, Fchsd2, Fcna, Fcor, Fcrl2, Fcrl5, Fcsk, Fdft1,
Fdps, Fdx2, Fdxacb1, Fdxr, Fem1a, Fem1b, Fen1, Fer, Fer1l6, Fermt1, Fermt2, Fermt3, Ferry3, Fes, Fetub, Fez1, Fez2, Fezf2, Ffar4, Fgd1, Fgd2, Fgd3, Fgd4, Fgd5, Fgf1,
Fgf11, Fgf13, Fgf18, Fgf2, Fgf5, Fgf9, Fgfbp1, Fgfbp3, Fgfr1, Fgfr1op2, Fgfr2, Fgfr3, Fgfrl1, Fggy, Fgl2, Fgr, Fh1, Fhad1, Fhdc1, Fhip1b, Fhip2a, Fhip2b, Fhit, Fhl1, Fhl2,
Fhl3, Fhl4, Fhod3, Fibin, Fibp, Ficd, Fig4, Fign, Fignl1, Filip1, Fip1l1, Fis1, Fitm2, Fiz1, Fkbp10, Fkbp11, Fkbp14, Fkbp15, Fkbp1a, Fkbp1b, Fkbp2, Fkbp3, Fkbp4, Fkbp5, Fkbp7,
Fkbp8, Fkbp9, Fkbpl, Fktn, Flad1, Flcn, Fli1, Flna, Flnb, Flot1, Flrt2, Flrt3, Flt1, Flt3l, Flvcr1, Flvcr2, Flywch1, Flywch2, Fmc1, Fmn1, Fmn2, Fmnl1, Fmnl2, Fmnl3, Fmo1,
Fmo2, Fmod, Fmr1, Fmr1nb, Fn1, Fn3k, Fnbp1, Fnbp1l, Fnbp4, Fndc1, Fndc11, Fndc3a, Fndc3b, Fndc7, Fndc9, Fnip1, Fnip2, Fnta, Fntb, Focad, Folr1, Fos, Fosb, Fosl1, Fosl2,
Foxa2, Foxa3, Foxb1, Foxd2, Foxg1, Foxh1, Foxj1, Foxj2, Foxj3, Foxk1, Foxk2, Foxm1, Foxn2, Foxn3, Foxo1, Foxo3, Foxo4, Foxo6, Foxp1, Foxp2, Foxp4, Foxred1, Foxred2, Foxs1, Fpgs,
Fpgt, Fra10ac1, Fras1, Frat1, Frat2, Frem1, Frg1, Frg2f1, Frmd4a, Frmd4b, Frmd5, Frmd6, Frmpd1, Frrs1, Frrs1l, Frs2, Frs3, Fry, Fryl, Frzb, Fsbp, Fscn1, Fscn2, Fscn3, Fsd1l,
Fstl1, Fstl3, Fstl4, Fstl5, Fth1, Ftl1, Fto, Ftsj1, Ftsj3, Fubp1, Fubp3, Fuca1, Fuca2, Fundc1, Fundc2, Fuom, Furin, Fus, Fut10, Fut7, Fut8, Fut9, Fuz, Fv1, Fxn,
Fxr1, Fxr2, Fxyd1, Fxyd3, Fxyd5, Fxyd6, Fyco1, Fyn, Fyttd1, Fzd1, Fzd10, Fzd2, Fzd3, Fzd4, Fzd5, Fzd7, Fzd8, Fzd9, Fzr1, G2e3, G3bp1, G3bp2, G430095P16Rik, G6pc1, G6pc2,
G6pc3, G6pdx, Gaa, Gab1, Gab2, Gabarap, Gabarapl1, Gabarapl2, Gabbr1, Gabbr2, Gabpb1, Gabpb2, Gabra1, Gabra2, Gabra4, Gabra5, Gabrb1, Gabrb3, Gabre, Gabrg1, Gabrg2, Gabrr2, Gad1, Gad2, Gadd45a,
Gadd45b, Gadd45g, Gak, Gal3st3, Galc, Gale, Galk1, Galk2, Galns, Galnt1, Galnt10, Galnt11, Galnt13, Galnt15, Galnt16, Galnt17, Galnt18, Galnt2, Galnt3, Galnt4, Galnt6, Galnt7, Galnt9, Galntl6, Galr3,
Galt, Gamt, Gan, Ganab, Ganc, Gap43, Gapdh, Gapt, Gapvd1, Gar1, Garem1, Garin1b, Garin5a, Garnl3, Garre1, Gart, Gas1, Gas2, Gas2l1, Gas2l3, Gas7, Gata2, Gata4, Gata6, Gatad1,
Gatad2a, Gatad2b, Gatb, Gatc, Gatd1, Gatd3a, Gatm, Gba1, Gba2, Gbe1, Gbf1, Gbp10, Gbp11, Gbp2, Gbp4, Gbp5, Gbp6, Gbp7, Gbp8, Gbp9, Gcat, Gcc1, Gcc2, Gcdh, Gch1,
Gchfr, Gck, Gclc, Gclm, Gcn1, Gcnt1, Gcnt2, Gdap1, Gdap1l1, Gdap2, Gde1, Gdf1, Gdf10, Gdf11, Gdf6, Gdf9, Gdi1, Gdi2, Gdpd1, Gdpd2, Gdpd5, Gdpgp1, Gem, Gemin2, Gemin5,
Gemin6, Gemin7, Gemin8, Gen1, Get1, Get3, Get4, Gfer, Gfm1, Gfm2, Gfod1, Gfpt1, Gfra1, Gfra2, Gfra3, Gfra4, Gfus, Gga1, Gga2, Gga3, Ggact, Ggct, Ggcx, Ggh, Ggn,
Ggnbp1, Ggnbp2, Ggps1, Ggt1, Ggt5, Ggt7, Ggta1, Ghdc, Ghitm, Ghr, Ghrh, Ghsr, Gid4, Gid8, Gigyf2, Gimap1, Gimap5, Gimap6, Gimap7, Gimap8, Gin1, Ginm1, Gins1, Gins2, Gins3,
Gins4, Gipc1, Gipc2, Gipr, Git1, Git2, Gjb2, Gjb3, Gjb6, Gjc1, Gjd2, Gk, Gk5, Gkap1, Gla, Glb1, Glb1l, Glb1l2, Glcci1, Glce, Gle1, Glg1, Gli2, Gli3, Glipr1,
Glipr2, Glis1, Glis2, Glmn, Glmp, Glo1, Glod4, Glra1, Glra2, Glrb, Glrx, Glrx2, Glrx3, Glrx5, Gls, Gls2, Glt28d2, Glt8d2, Glud1, Glul, Glyr1, Gm10135, Gm10160, Gm10190, Gm10295,
Gm10300, Gm10306, Gm10382, Gm10384, Gm10392, Gm10406, Gm10447, Gm10521, Gm10549, Gm10643, Gm10699, Gm10715, Gm10717, Gm10718, Gm10719, Gm10720, Gm10722, Gm10762, Gm10782, Gm10801, Gm10837, Gm10840, Gm10941, Gm10944, Gm10961,
Gm10964, Gm11042, Gm11146, Gm11149, Gm11168, Gm11175, Gm11627, Gm11733, Gm12185, Gm12353, Gm13199, Gm13889, Gm14322, Gm14325, Gm14393, Gm14401, Gm14403, Gm14412, Gm14443, Gm14548, Gm15446, Gm15517, Gm15557, Gm15737, Gm16181,
Gm16223, Gm16253, Gm19426, Gm19684, Gm20390, Gm20422, Gm20431, Gm20449, Gm20458, Gm20503, Gm20517, Gm20518, Gm20521, Gm20532, Gm20537, Gm20547, Gm20604, Gm20661, Gm20695, Gm20696, Gm20708, Gm20715, Gm21411, Gm21738, Gm2174,
Gm21974, Gm21981, Gm21985, Gm21992, Gm266, Gm26620, Gm26920, Gm26938, Gm26965, Gm27021, Gm27029, Gm28036, Gm28041, Gm28043, Gm28047, Gm28051, Gm28053, Gm28305, Gm28539, Gm28557, Gm28845, Gm29094, Gm29394, Gm29427, Gm29609,
Gm2a, Gm3336, Gm3625, Gm3667, Gm37240, Gm37988, Gm42688, Gm42791, Gm42878, Gm42957, Gm43302, Gm43517, Gm43552, Gm43638, Gm43720, Gm43738, Gm44503, Gm4792, Gm49342, Gm49486, Gm5113, Gm5134, Gm5148, Gm5150, Gm527,
Gm5444, Gm5447, Gm5464, Gm5475, Gm5617, Gm6525, Gm6658, Gm7008, Gm8108, Gm826, Gm8369, Gm973, Gm9776, Gm9837, Gm9903, Gm9925, Gm9936, Gm9945, Gm9949, Gm9955, Gm9958, Gm9978, Gm9996, Gmcl1, Gmds,
Gmeb1, Gmeb2, Gmfb, Gmfg, Gmip, Gmnn, Gmppa, Gmppb, Gmpr, Gmpr2, Gmps, Gna11, Gna12, Gna13, Gna15, Gnai1, Gnai2, Gnai3, Gnal, Gnao1, Gnaq, Gnas, Gnat2, Gnaz, Gnb1,
Gnb1l, Gnb2, Gnb4, Gne, Gng10, Gng11, Gng14, Gng2, Gng3, Gng5, Gng7, Gng8, Gngt2, Gnl1, Gnl2, Gnl3, Gnl3l, Gnpat, Gnpda1, Gnpda2, Gnpnat1, Gnptab, Gnptg, Gns, Golga1,
Golga2, Golga3, Golga4, Golga5, Golga7, Golgb1, Golim4, Golm2, Golph3, Golt1a, Golt1b, Gon4l, Gon7, Gopc, Gorab, Gorasp1, Gorasp2, Gosr1, Gosr2, Got1, Got2, Gpaa1, Gpalpp1, Gpam, Gpank1,
Gpat3, Gpat4, Gpatch1, Gpatch11, Gpatch2, Gpatch2l, Gpatch3, Gpatch4, Gpatch8, Gpbp1, Gpbp1l1, Gpc1, Gpc2, Gpc5, Gpc6, Gpcpd1, Gpd1l, Gpd2, Gper1, Gphn, Gphr, Gpi1, Gpihbp1, Gpkow, Gpld1,
Gpm6a, Gpm6b, Gpn1, Gpn2, Gpn3, Gpnmb, Gpr107, Gpr108, Gpr119, Gpr12, Gpr135, Gpr137, Gpr137c, Gpr139, Gpr141, Gpr143, Gpr146, Gpr149, Gpr151, Gpr155, Gpr156, Gpr157, Gpr158, Gpr160, Gpr161,
Gpr162, Gpr173, Gpr176, Gpr18, Gpr180, Gpr183, Gpr19, Gpr22, Gpr3, Gpr35, Gpr39, Gpr45, Gpr63, Gpr65, Gpr75, Gpr83, Gpr84, Gpr85, Gpr88, Gprasp1, Gprasp2, Gprasp3, Gprc5a, Gprc5b, Gprc5c,
Gprin1, Gprin3, Gps1, Gps2, Gpsm1, Gpsm2, Gpsm3, Gpt2, Gpx1, Gpx3, Gpx4, Gpx8, Gramd1a, Gramd1b, Gramd2a, Gramd2b, Gramd4, Grb10, Grb14, Grb2, Grcc10, Greb1, Grhl2, Grhl3, Grhpr,
Gria2, Gria4, Grid1, Grid2ip, Grik2, Grik3, Grik4, Grik5, Grin1, Grin2a, Grin2b, Grin3a, Grip1, Gripap1, Grk2, Grk3, Grk4, Grk5, Grk6, Grm1, Grm2, Grm3, Grm7, Grm8, Grn,
Grp, Grpel1, Grpel2, Grsf1, Grtp1, Grwd1, Gsap, Gsdmd, Gsdme, Gse1, Gsg1l, Gsk3a, Gsk3b, Gskip, Gsn, Gspt1, Gspt2, Gsr, Gss, Gsta4, Gstcd, Gstk1, Gstm1, Gstm4, Gstm5,
Gstm6, Gstm7, Gsto1, Gsto2, Gstp1, Gstp2, Gstp3, Gstt1, Gstt2, Gstz1, Gsx1, Gtf2a1, Gtf2a2, Gtf2b, Gtf2e1, Gtf2e2, Gtf2f1, Gtf2f2, Gtf2h1, Gtf2h2, Gtf2h3, Gtf2h4, Gtf2h5, Gtf2i, Gtf2ird1,
Gtf2ird2, Gtf3a, Gtf3c1, Gtf3c2, Gtf3c3, Gtf3c4, Gtf3c5, Gtf3c6, Gtpbp1, Gtpbp10, Gtpbp2, Gtpbp4, Gtpbp6, Gtpbp8, Gtse1, Guca1b, Gucd1, Gucy1a1, Gucy1a2, Gucy1b1, Gucy1b2, Guf1, Guk1, Gulp1, Gusb,
Gxylt1, Gxylt2, Gys1, Gys2, Gzf1, Gzmk, H13, H1f1, H1f10, H1f2, H1f4, H1f5, H1f8, H2-Ab1, H2-D1, H2-DMb2, H2-Eb2, H2-K1, H2-M3, H2-Ob, H2-Q4, H2-Q7, H2-T10, H2-T24, H2-T5,
H2ac10, H2ac11, H2ac13, H2ac15, H2ac18, H2ac20, H2ac21, H2ac22, H2ac23, H2ac25, H2ac4, H2ac6, H2ac7, H2ac8, H2aj, H2ax, H2az1, H2az2, H2bc18, H2bc21, H2bc22, H2bc27, H2bc3, H2bc4, H2bc7,
H3-3a, H3c1, H3c2, H4c1, H60b, H6pd, Habp2, Habp4, Hacd1, Hacd2, Hacd3, Hacd4, Hace1, Hacl1, Hadh, Hadha, Hadhb, Hagh, Haghl, Hal, Hap1, Harbi1, Hars1, Hars2, Has3,
Haspin, Hat1, Haus2, Haus3, Haus4, Haus5, Haus6, Haus7, Haus8, Havcr2, Hax1, Hbegf, Hbp1, Hbs1l, Hc, Hcar2, Hccs, Hcfc1, Hcfc1r1, Hcfc2, Hck, Hcls1, Hcn2, Hcn3, Hcn4,
Hcrtr1, Hcst, Hdac1, Hdac10, Hdac11, Hdac4, Hdac5, Hdac6, Hdac7, Hdac9, Hdc, Hddc3, Hdgf, Hdgfl2, Hdgfl3, Hdhd2, Hdhd3, Hdhd5, Hdlbp, Hdx, Heatr1, Heatr4, Heatr5a, Heatr5b, Heatr6,
Hebp1, Heca, Hectd1, Hectd2, Hectd3, Hectd4, Hecw1, Hecw2, Heg1, Helb, Hells, Helq, Helz, Helz2, Hemgn, Hemk1, Hemk2, Hepacam2, Herc1, Herc2, Herc3, Herc4, Herc6, Herpud1, Herpud2,
Hes1, Hes3, Hes5, Hes6, Hexa, Hexb, Hexd, Hexim1, Hexim2, Hey2, Hfe, Hfm1, Hgf, Hgh1, Hgsnat, Hhat, Hhatl, Hhex, Hhla1, Hibadh, Hibch, Hic1, Hic2, Hid1, Hif1a,
Hif1an, Higd1a, Higd1b, Higd2a, Hikeshi, Hilpda, Hinfp, Hint1, Hint2, Hint3, Hip1, Hip1r, Hipk1, Hipk2, Hipk3, Hipk4, Hira, Hirip3, Hist1h2ap, Hivep1, Hivep2, Hivep3, Hjurp, Hjv, Hk1,
Hk2, Hk3, Hlcs, Hlf, Hlx, Hmbox1, Hmbs, Hmces, Hmcn1, Hmcn2, Hmg20a, Hmg20b, Hmga1, Hmgb1, Hmgb2, Hmgb3, Hmgb4, Hmgcl, Hmgcr, Hmgcs1, Hmgn1, Hmgn2, Hmgn3, Hmgn5, Hmgxb3,
Hmgxb4, Hmox1, Hmox2, Hmx3, Hnf4a, Hnmt, Hnrnpa0, Hnrnpa1, Hnrnpa2b1, Hnrnpa3, Hnrnpab, Hnrnpd, Hnrnpdl, Hnrnpf, Hnrnph1, Hnrnph2, Hnrnph3, Hnrnpk, Hnrnpl, Hnrnpll, Hnrnpm, Hnrnpr, Hnrnpu, Hnrnpul1, Hnrnpul2,
Homer1, Homer3, Homez, Hook1, Hook2, Hook3, Hopx, Hormad1, Hoxa1, Hoxa10, Hoxa4, Hoxa7, Hoxb3, Hoxb6, Hoxc13, Hp1bp3, Hpca, Hpcal4, Hpf1, Hpgds, Hpn, Hprt1, Hps1, Hps3, Hps4,
Hps5, Hps6, Hpse, Hr, Hras, Hrc, Hrh1, Hrh3, Hrk, Hrob, Hs1bp3, Hs2st1, Hs3st1, Hs3st2, Hs3st5, Hs6st1, Hs6st2, Hs6st3, Hsbp1, Hscb, Hsd11b1, Hsd17b10, Hsd17b11, Hsd17b12, Hsd17b14,
Hsd17b4, Hsd17b7, Hsd3b7, Hsdl1, Hsdl2, Hsf1, Hsf2, Hsf2bp, Hsf4, Hsp90aa1, Hsp90ab1, Hsp90b1, Hspa12b, Hspa13, Hspa14, Hspa1a, Hspa1b, Hspa1l, Hspa4, Hspa4l, Hspa5, Hspa8, Hspa9, Hspb1, Hspb2,
Hspb3, Hspb6, Hspb7, Hspb8, Hspb9, Hspbap1, Hspbp1, Hspd1, Hspe1, Hspg2, Hsph1, Htatsf1, Htr1a, Htr1b, Htr2b, Htr3a, Htr4, Htr5a, Htra1, Htra2, Htra3, Htra4, Hunk, Hus1, Hus1b,
Huwe1, Hvcn1, Hyal1, Hyal2, Hyal3, Hydin, Hyi, Hyls1, Hyou1, Hypk, Iapp, Iars1, Iars2, Iba57, Ibtk, Icam1, Icam2, Icam5, Ice1, Ice2, Icmt, Id1, Id2, Id3, Id4,
Idh1, Idh3b, Idh3g, Idi1, Idnk, Ido2, Ids, Idua, Ier2, Ier3, Ier3ip1, Ier5, Ier5l, Ifi202b, Ifi203, Ifi204, Ifi205, Ifi207, Ifi211, Ifi30, Ifi35, Ifi47, Ifih1, Ifit1, Ifit1bl1,
Ifit1bl2, Ifit2, Ifit3b, Ifitm1, Ifitm2, Ifitm5, Ifitm6, Ifitm7, Ifnar1, Ifnar2, Ifngr1, Ifngr2, Ifnlr1, Ifrd1, Ifrd2, Ift122, Ift140, Ift172, Ift20, Ift22, Ift25, Ift27, Ift38, Ift46, Ift52,
Ift54, Ift56, Ift57, Ift70a2, Ift70b, Ift74, Ift80, Ift81, Ift88, Iftap, Igdcc3, Igf1, Igf1r, Igf2, Igf2bp2, Igf2bp3, Igf2r, Igfals, Igfbp2, Igfbp3, Igfbp4, Igfbp5, Ighmbp2, Ighv15-2, Igkv2-137,
Iglon5, Igsf10, Igsf11, Igsf3, Igsf6, Igsf8, Igsf9, Igsf9b, Igtp, Iigp1c, Ik, Ikbip, Ikbkb, Ikbke, Ikbkg, Ikzf2, Ikzf4, Ikzf5, Il10, Il10rb, Il11ra1, Il12rb2, Il15, Il15ra, Il16,
Il17rc, Il17rd, Il18bp, Il18rap, Il1b, Il1r1, Il1r2, Il1rap, Il1rapl1, Il1rl2, Il1rn, Il20rb, Il21r, Il23a, Il25, Il31, Il33, Il34, Il3ra, Il4i1, Il4ra, Il6, Il6ra, Il6st, Il7,
Il7r, Ildr2, Ilf2, Ilf3, Ilk, Ilkap, Ilrun, Immp1l, Immt, Imp3, Imp4, Impa1, Impa2, Impact, Impdh1, Impdh2, Inafm2, Inava, Inca1, Incenp, Inf2, Ing1, Ing2, Ing3, Ing4,
Ing5, Inha, Inhba, Inhbb, Inhca, Inip, Inka1, Inka2, Ino80, Ino80b, Ino80c, Ino80d, Ino80e, Inpp1, Inpp4a, Inpp4b, Inpp5a, Inpp5b, Inpp5d, Inpp5e, Inpp5f, Inpp5k, Inppl1, Ins1, Ins2,
Insc, Insig1, Insig2, Insl5, Insm1, Insr, Insyn1, Insyn2a, Ints1, Ints10, Ints11, Ints12, Ints13, Ints14, Ints2, Ints3, Ints4, Ints5, Ints6, Ints6l, Ints7, Ints8, Ints9, Intu, Invs,
Ip6k1, Ip6k2, Ipcef1, Ipmk, Ipo11, Ipo13, Ipo4, Ipo5, Ipo7, Ipo8, Ipo9, Ipp, Ippk, Iqcb1, Iqcc, Iqce, Iqcg, Iqch, Iqck, Iqgap1, Iqgap3, Iqsec1, Iqsec2, Iqsec3, Iqub,
Irag2, Irak1, Irak1bp1, Irak2, Irak3, Irak4, Ireb2, Irf1, Irf2, Irf2bp1, Irf2bp2, Irf2bpl, Irf3, Irf4, Irf5, Irf8, Irf9, Irgm1, Irgm2, Irgq, Irs1, Irs2, Irx4, Isca1, Isca2,
Iscu, Isg15, Isg20, Isg20l2, Isl2, Islr, Islr2, Ism1, Ism2, Isoc2a, Isoc2b, Ist1, Isy1, Itch, Itfg1, Itfg2, Itga1, Itga2b, Itga4, Itga5, Itga6, Itgav, Itgax, Itgb1, Itgb1bp1,
Itgb1bp2, Itgb2, Itgb3, Itgb3bp, Itgb5, Itgb6, Itgb8, Itgbl1, Itm2b, Itm2c, Itpa, Itpk1, Itpka, Itpkb, Itpkc, Itpr1, Itpr2, Itpr3, Itprid2, Itprip, Itpripl2, Itsn1, Itsn2, Ivd, Ivns1abp,
Iws1, Izumo1r, Izumo2, Izumo4, Jade1, Jade2, Jade3, Jag1, Jagn1, Jak1, Jak2, Jak3, Jakmip1, Jakmip2, Jam2, Jam3, Jaml, Jarid2, Jazf1, Jdp2, Jhy, Jkamp, Jmjd1c, Jmjd4, Jmjd6,
Jmjd7, Jmjd8, Jmy, Josd1, Josd2, Jph1, Jph3, Jph4, Jpt1, Jpt2, Jrk, Jsrp1, Jtb, Jun, Junb, Jup, Kalrn, Kank1, Kank2, Kansl1, Kansl1l, Kansl2, Kansl3, Kars1, Kash5,
Kat14, Kat2a, Kat2b, Kat5, Kat6a, Kat6b, Kat7, Kat8, Katna1, Katnal1, Katnal2, Katnb1, Katnbl1, Katnip, Kazald1, Kazn, Kbtbd11, Kbtbd12, Kbtbd13, Kbtbd2, Kbtbd3, Kbtbd4, Kbtbd6, Kbtbd7, Kbtbd8,
Kcmf1, Kcna1, Kcna2, Kcna3, Kcna4, Kcna6, Kcnab1, Kcnab2, Kcnab3, Kcnb1, Kcnb2, Kcnc1, Kcnc2, Kcnc3, Kcnc4, Kcnd2, Kcnd3, Kcnf1, Kcng3, Kcnh1, Kcnh2, Kcnh3, Kcnh4, Kcnh6, Kcnh7,
Kcnip1, Kcnip2, Kcnip3, Kcnj1, Kcnj10, Kcnj11, Kcnj12, Kcnj16, Kcnj2, Kcnj3, Kcnj4, Kcnj6, Kcnj8, Kcnj9, Kcnk10, Kcnk12, Kcnk2, Kcnk6, Kcnma1, Kcnmb4, Kcnn2, Kcnn3, Kcnq2, Kcnq3, Kcnt1,
Kcnt2, Kctd1, Kctd10, Kctd11, Kctd12, Kctd12b, Kctd13, Kctd15, Kctd17, Kctd18, Kctd2, Kctd20, Kctd21, Kctd3, Kctd4, Kctd5, Kctd6, Kctd7, Kctd8, Kctd9, Kdelr1, Kdelr2, Kdelr3, Kdg4, Kdm1a,
Kdm1b, Kdm2b, Kdm3a, Kdm3b, Kdm4a, Kdm4b, Kdm4c, Kdm4d, Kdm5a, Kdm5b, Kdm5c, Kdm5d, Kdm6a, Kdm6b, Kdm7a, Kdm8, Kdr, Kdsr, Keap1, Khdc4, Khdrbs1, Khdrbs2, Khdrbs3, Khk, Khnyn,
Khsrp, Kiaa0100, Kiaa0895, Kiaa1522, Kidins220, Kif11, Kif13a, Kif13b, Kif15, Kif16b, Kif17, Kif18a, Kif18b, Kif1a, Kif1b, Kif1c, Kif20a, Kif20b, Kif21a, Kif21b, Kif22, Kif23, Kif24, Kif26a, Kif26b,
Kif2a, Kif2c, Kif3a, Kif3b, Kif3c, Kif5a, Kif5b, Kif5c, Kif6, Kif7, Kif9, Kifap3, Kifbp, Kifc1, Kifc2, Kifc3, Kifc5b, Kin, Kirrel1, Kirrel2, Kirrel3, Kiss1, Kiss1r, Kit, Kitl,
Kiz, Klc1, Klc2, Klc4, Klf10, Klf11, Klf13, Klf16, Klf2, Klf3, Klf4, Klf5, Klf7, Klf8, Klf9, Klhdc10, Klhdc2, Klhdc3, Klhdc4, Klhdc8a, Klhdc8b, Klhdc9, Klhl10, Klhl11, Klhl12,
Klhl13, Klhl14, Klhl15, Klhl17, Klhl18, Klhl2, Klhl20, Klhl21, Klhl22, Klhl24, Klhl25, Klhl26, Klhl28, Klhl29, Klhl3, Klhl30, Klhl31, Klhl32, Klhl33, Klhl34, Klhl35, Klhl38, Klhl4, Klhl40, Klhl42,
Klhl5, Klhl6, Klhl7, Klhl8, Klhl9, Klk1, Klk1b11, Klra2, Klrb1a, Klrb1c, Kmo, Kmt2a, Kmt2b, Kmt2d, Kmt2e, Kmt5a, Kmt5b, Kmt5c, Kndc1, Kng1, Kng2, Knl1, Knop1, Knstrn, Kntc1,
Kpna1, Kpna2, Kpna3, Kpna4, Kpna6, Kpna7, Kpnb1, Kptn, Krabd3, Kras, Krcc1, Kremen1, Kri1, Krit1, Krr1, Krt222, Krt23, Krt42, Krt75, Krt77, Krt8, Krt86, Krtap14, Krtap2-22, Krtap4-7,
Krtap5-5, Krtap9-22, Krtcap2, Krtcap3, Ksr1, Ksr2, Kti12, Ktn1, Kxd1, Ky, Kyat1, Kyat3, L2hgdh, L3hypdh, L3mbtl1, L3mbtl2, L3mbtl3, Lacc1, Lactb, Lactb2, Lag3, Lair1, Lalba, Lama1, Lama4,
Lamb1, Lamb2, Lamc1, Lamc2, Lamp1, Lamp2, Lamtor1, Lamtor2, Lamtor3, Lamtor4, Lamtor5, Lancl1, Lancl2, Lap3, Laptm4a, Laptm4b, Laptm5, Large1, Large2, Larp1, Larp1b, Larp4, Larp4b, Larp7, Lars1,
Lars2, Las1l, Lasp1, Lat2, Lats1, Lats2, Lbh, Lbhd1, Lbp, Lbr, Lbx1, Lca5l, Lck, Lclat1, Lcmt1, Lcmt2, Lcn8, Lcor, Lcorl, Lcp1, Lcp2, Ldb1, Ldb3, Ldc1, Ldha,
Ldhb, Ldhd, Ldlr, Ldlrad3, Ldlrad4, Ldlrap1, Lefty1, Lefty2, Lekr1, Lemd1, Lemd2, Lemd3, Leng1, Leng8, Leng9, Leo1, Leprot, Leprotl1, Letm1, Letm2, Letmd1, Lfng, Lgals12, Lgals3, Lgals3bp,
Lgals8, Lgals9, Lgalsl, Lgi1, Lgi2, Lgi3, Lgi4, Lgmn, Lgr4, Lhb, Lhfpl2, Lhfpl3, Lhfpl4, Lhfpl5, Lhfpl7, Lhx1, Lhx2, Lhx3, Lhx4, Lias, Liat1, Lif, Lifr, Lig1, Lig4,
Lilra6, Lilrb4a, Lilrb4b, Lima1, Limch1, Limd2, Limk1, Limk2, Lims1, Lin28a, Lin37, Lin52, Lin54, Lin7b, Lin7c, Lin9, Lingo1, Lingo2, Lingo3, Lins1, Lipe, Liph, Lipn, Lipt1, Litaf,
Lix1, Lix1l, Llgl1, Llgl2, Llph, Lman1, Lman2, Lmbr1, Lmbr1l, Lmbrd1, Lmbrd2, Lmcd1, Lmf1, Lmf2, Lmln, Lmna, Lmnb1, Lmnb2, Lmntd1, Lmo1, Lmo2, Lmo3, Lmo4, Lmo7, Lmod1,
Lmtk2, Lmtk3, Lnpep, Lnpk, Lnx1, Lnx2, Lonp1, Lonp2, Lonrf1, Lonrf2, Lonrf3, Loxl1, Loxl3, Loxl4, Lpar1, Lpar2, Lpar3, Lpar5, Lpar6, Lpcat2, Lpcat3, Lpcat4, Lpgat1, Lpin1, Lpin2,
Lpin3, Lpl, Lpo, Lpp, Lpxn, Lratd1, Lratd2, Lrba, Lrch1, Lrch3, Lrch4, Lrfn1, Lrfn2, Lrfn3, Lrfn4, Lrif1, Lrig1, Lrig2, Lrig3, Lrmda, Lrp1, Lrp10, Lrp11, Lrp12, Lrp2bp,
Lrp3, Lrp4, Lrp5, Lrp6, Lrpap1, Lrpprc, Lrr1, Lrrc1, Lrrc10b, Lrrc14, Lrrc15, Lrrc18, Lrrc2, Lrrc23, Lrrc24, Lrrc25, Lrrc27, Lrrc28, Lrrc3, Lrrc30, Lrrc36, Lrrc38, Lrrc3b, Lrrc4, Lrrc40,
Lrrc41, Lrrc42, Lrrc45, Lrrc46, Lrrc47, Lrrc49, Lrrc4b, Lrrc4c, Lrrc51, Lrrc56, Lrrc57, Lrrc58, Lrrc59, Lrrc61, Lrrc63, Lrrc66, Lrrc7, Lrrc73, Lrrc74b, Lrrc75a, Lrrc8a, Lrrc8b, Lrrc8c, Lrrc8d, Lrrc8e,
Lrrc9, Lrrcc1, Lrrfip1, Lrrfip2, Lrriq1, Lrriq3, Lrriq4, Lrrk1, Lrrk2, Lrrn1, Lrrn2, Lrrn3, Lrrn4, Lrrtm1, Lrrtm2, Lrrtm3, Lrsam1, Lrtm2, Lrwd1, Lsamp, Lsg1, Lsm1, Lsm10, Lsm11, Lsm12,
Lsm14a, Lsm14b, Lsm2, Lsm3, Lsm4, Lsm5, Lsm6, Lsm7, Lsm8, Lsmem1, Lsp1, Lsr, Lss, Lst1, Lta4h, Ltbp1, Ltbp4, Ltbr, Ltf, Ltk, Ltn1, LTO1, Luc7l, Luc7l2, Luc7l3,
Lurap1, Lurap1l, Luzp1, Luzp2, Lvrn, Lxn, Ly6c1, Ly6e, Ly6g2, Ly6g6c, Ly6g6e, Ly75, Ly86, Ly9, Ly96, Lyar, Lyl1, Lyn, Lypd1, Lypla1, Lypla2, Lyrm1, Lyrm2, Lyrm4, Lyrm7,
Lyrm9, Lyset, Lysmd1, Lysmd2, Lysmd3, Lyz2, Lyzl4, Lzic, Lztfl1, Lztr1, Lzts1, Lzts2, M6pr, Macf1, Macir, Maco1, Macrod1, Macrod2, Macroh2a1, Mad1l1, Mad2l1, Mad2l1bp, Mad2l2, Madd, Maea,
Maf, Maf1, Mafa, Mafb, Maff, Mafg, Mafk, Mageb16, Mageb3, Maged2, Magee1, Mageh1, Magel2, Magi1, Magi2, Magi3, Magix, Magoh, Magohb, Magt1, Maip1, Mak, Mak16, Mal2, Malsu1,
Malt1, Mamdc4, Maml1, Maml2, Maml3, Mamld1, Mamstr, Man1a, Man1a2, Man1b1, Man1c1, Man2a1, Man2a2, Man2b1, Man2b2, Man2c1, Manba, Manbal, Manea, Maneal, Manf, Mansc1, Maoa, Map1a, Map1b,
Map1lc3a, Map1lc3b, Map2, Map2k1, Map2k2, Map2k3, Map2k4, Map2k5, Map2k6, Map2k7, Map3k1, Map3k10, Map3k11, Map3k12, Map3k14, Map3k2, Map3k20, Map3k21, Map3k3, Map3k4, Map3k5, Map3k6, Map3k7, Map3k7cl, Map3k8,
Map3k9, Map4, Map4k1, Map4k2, Map4k3, Map4k4, Map4k5, Map6, Map6d1, Map7, Map7d1, Map9, Mapda, Mapk1, Mapk10, Mapk11, Mapk13, Mapk14, Mapk1ip1, Mapk1ip1l, Mapk3, Mapk4, Mapk6, Mapk7, Mapk8,
Mapk8ip1, Mapk8ip2, Mapk8ip3, Mapk9, Mapkap1, Mapkapk2, Mapkapk3, Mapkapk5, Mapkbp1, Mapre2, Mapre3, Mapt, Marchf1, Marchf10, Marchf11, Marchf3, Marchf4, Marchf5, Marchf6, Marchf7, Marchf8, Marchf9, Marcks, Marcksl1, Marf1,
Mark1, Mark2, Mark3, Mars1, Mars2, Marveld1, Mas1, Maskbp3, Mast1, Mast2, Mast3, Mast4, Mastl, Mat2a, Mat2b, Matcap1, Matk, Matn2, Matr3, Mau2, Max, Mb, Mbd2, Mbd3, Mbd4,
Mbd5, Mbd6, Mbip, Mblac1, Mblac2, Mbnl1, Mbnl2, Mboat2, Mboat7, Mbtd1, Mbtps1, Mbtps2, Mc1r, Mc5r, Mcam, Mcat, Mcc, Mccc1, Mccc2, Mcee, Mcf2, Mcf2l, Mcfd2, Mchr1, Mcidas,
Mcl1, Mcm10, Mcm2, Mcm3ap, Mcm4, Mcm6, Mcm7, Mcm8, Mcmbp, Mcoln1, Mcph1, Mcrip1, Mcrip2, Mcrs1, Mctp1, Mcts1, Mcts2, Mcu, Mcur1, Mdc1, Mdfi, Mdfic, Mdga1, Mdga2, Mdh1,
Mdh1b, Mdh2, Mdk, Mdm2, Mdm4, Mdn1, Mdp1, Me1, Me2, Mea1, Meaf6, Meak7, Mecp2, Mecr, Med1, Med11, Med12, Med12l, Med13, Med13l, Med14, Med15, Med16, Med17, Med18,
Med19, Med20, Med21, Med24, Med25, Med26, Med27, Med28, Med29, Med31, Med4, Med6, Med7, Med8, Med9, Medag, Mef2a, Mef2b, Mef2c, Mef2d, Megf10, Megf11, Megf8, Megf9, Mei4,
Meig1, Meiosin, Meis1, Meis2, Meis3, Memo1, Men1, Meox1, Meox2, Mepce, Mertk, Mesd, Mest, Met, Metap1, Metap1d, Metap2, Metrnl, Mettl1, Mettl13, Mettl14, Mettl15, Mettl16, Mettl17, Mettl18,
Mettl2, Mettl21a, Mettl21e, Mettl22, Mettl23, Mettl24, Mettl25, Mettl25b, Mettl26, Mettl28, Mettl3, Mettl4, Mettl5, Mettl6, Mettl8, Mettl9, Mex3a, Mex3b, Mex3c, Mex3d, Mfap1a, Mfap1b, Mfap2, Mfap3, Mfap3l,
Mfap4, Mfap5, Mff, Mfge8, Mfhas1, Mfn1, Mfn2, Mfng, Mfsd1, Mfsd11, Mfsd12, Mfsd2a, Mfsd6, Mga, Mgam, Mgat1, Mgat4a, Mgat4b, Mgat4c, Mgat4e, Mgat4f, Mgat5, Mgat5b, Mgl2, Mgll,
Mgme1, Mgrn1, Mgst1, Mgst2, Mia2, Mia3, Mib1, Mib2, Mical1, Mical2, Micall1, Micall2, Micos10, Micos13, Micu1, Micu2, Micu3, Mid1, Mid1ip1, Mideas, Midn, Mief1, Mief2, Mien1, Mier1,
Mier2, Mif, Mif4gd, Miga1, Miga2, Miip, Milr1, Mims1, Mims2, Minar1, Mindy1, Mindy2, Mindy3, Mindy4, Mink1, Minpp1, Mios, Mipep, Mipol1, Mis12, Mis18a, Mis18bp1, Misp, Misp3, Mitd1
